# ZFP42 (ZFP42 zinc finger protein)

Organism: Homo sapiens
Source: ChEA3 tissue library, lung
Content: genes co-expressed with the factor in samples of this tissue

Co-expressed genes (300):
TPH2, SLC5A12, PDE6A, RP11-307A17.2, FAM221A, SLC24A2, CYB5R5, ZKSCAN3, RP1L1, SLC22A25, ZNF665, NQO2, OR7E94P, PLEKHD1, CLLU1, OPRD1, CTD-2554C21.2, RP1-76C18.1, TPTE2P2, SKINT1L, AP002962.1, SULT1C5P, GABRG3, SERPINA10, TECRL,
FRRS1L, EFCAB3, ABHD12B, CCDC148, AC008072.1, ACSM2A, RAD51D, EYS, TEX9, RP11-402K9.1, ZNF788P, WHAMMP3, OPRM1, SHC4, HTN3, LRRTM4, RP11-308D16.2, RP5-1063M23.3, MCF2L2, MROH7, CFAP107, RP11-153M7.3, TPTEP1, EPPIN, NIBAN3,
TBC1D32, RDH16, SYCP1, IGFL4, MYLK3, NXNL2, RP11-484L7.2, CCDC169, LDHAL6CP, ZNF568, UTS2B, GALR1, PATE4, MGAT4C, FAM47E, ZNF383, ZNF793, GADL1, PCDHA4, POU6F2, CFAP92, ZNF670-ZNF695, SLCO1A2, C2orf81, GLIPR1L2,
RP11-74M13.4, POTEC, CA5A, L2HGDH, RGMA, NWD2, OR4A14P, RP5-1000K24.2, SLC14A2, KIR3DX1, RP11-526A4.1, GSG1, CRYBB2P1, RP11-646I6.3, RPL3L, RP11-169L17.3, XKR9, ALG11, TMEM192, CES3, RPS6KA5, CCDC122, CYB5R4, ZNF519, KCNB1,
INO80C, CCDC30, GYG2P1, TUNAR, HTN1, ZC3H11D, NEGR1, C4BPB, MYO15A, ANKLE1, RP11-9J18.1, CHP2, ZNF429, AL023806.1, TMC2, RP11-726G1.1, ABRAXAS1, ADH4, LINC02898, ASB3, IGHVII-30-43, ZNF493, KLHL33, ANKRD20A8P, CECR7,
LPA, HELB, DRC8, HYKK, RP11-203I2.2, HLA-L, C4orf36, UNC80, SV2C, NME7, HERC2P5, HERC2P8, TIGD1, MYOM3, EFCAB6, HTRA4, TTC7B, RP11-536C10.3, TYRO3, CACNB4, RP11-10O17.1, ZNF345, MTRFR, ACOT11, MED9,
LPAL2, A1BG, KCNK6, CYP46A1, RP11-47I22.4, LIN28A, FAM135B, PGBD2, PACRGL, ACSM2B, SLC2A5, CFAP69, ZNF385C, ANKRD20A3P, NANOG, RP11-290L7.5, TRPV3, CTC-281F24.3, DYNAP, ZNF571, CFAP54, ZSCAN30, STK33, XKR4, DPY19L2P2,
REDIC1, SCRN3, CCDC125, ANKRD30BP2, TCAF2, KCNJ14, ZNF471, CT476828.21, CT476828.5, LRTM3, ZNF480, DUX4L19, GNRHR2, TPRXL, CYSLTR1, KIAA2012, ERVW-1, RGSL1, OPHN1, TMEM236, SLC22A8, PGM5P2, TMEM212, ZNF396, ASPA,
FGF13, RPS4XP5, TMEM182, WTIP, ORC4, UGT8, SPP2, CDC27P1, ZNF726, CAPS2, HHLA1, BBS5, CHRM5, KIF6, CDC27P3, RP11-386I23.1, STRC, FOXD4L5, C15orf40, CDH8, SPATA6L, DMAC2L, SLC35E3, KPNA5, HERC2P4,
FAM228B, SIGLEC8, C12orf76, ABAT, IYD, PARP15, SFXN2, DELEC1, C12orf60, CCDC90B, SLC51A, TBC1D29P, DNM1P46, FAM153B, RP11-749H20.3, AC008565.1, PDZD9, SPATA33, PRR19, C8orf34, SULT1B1, AC073333.1, LINC00680, REXO1L1P, TEX35,
ZNF705G, USH2A, RP11-192H23.4, SLC27A5, ZNF225, HRG, C2CD3, CMC2, DUX4L26, EPS15P1, EIF4E, ATP10B, OR11A1, CCDC150, ADAMTSL3, ABCC12, FSIP2, SCART1, ESCO1, MYORG, CCDC171, SHISA9, APOL4, SPINK9, ZNF556,
USP6, CCDC144A, UNC13C, KIAA1328, GRIN2B, TMEM45A, METTL21A, DNAH8, SRD5A1, STK3, BLOC1S6, AKR1B15, ZNF445, LCLAT1, CT476828.20, MTARC1, ZNF506, FBXO15, RP1-274L7.4, CHRNA7, ATP5MGL, ZNF585A, SLC38A9, PINLYP, LYRM7
